microRNA set: walking behavior (GO:0090659)
Species: Mus musculus
Database: miEAA, GO Annotations indirect mature

microRNAs (22):
mmu-let-7b-5p mmu-miR-124-3p mmu-miR-136-5p mmu-miR-17-5p mmu-miR-181a-5p mmu-miR-210-3p mmu-miR-3065-5p mmu-miR-31-5p mmu-miR-327 mmu-miR-340-5p mmu-miR-466d-5p mmu-miR-466f mmu-miR-466h-5p mmu-miR-466i-5p mmu-miR-466j mmu-miR-466k mmu-miR-466l-5p mmu-miR-466m-5p mmu-miR-466n-5p mmu-miR-539-5p mmu-miR-669m-5p mmu-miR-706
